GO term: RNA polymerase II CTD heptapeptide repeat S5 phosphatase activity
Species: Mus musculus
Database: Gene Ontology annotations
Description: Catalysis of the reaction: RNA polymerase II large subunit CTD heptapeptide repeat--phospho-L-serine (consensus YSPTSPS)(position 5) + H2O = RNA polymerase II large subunit + phosphate.
Identifier: GO:0180007
Synonyms: RNA polymerase II C-terminal domain S5 phosphatase activity
Parent terms: is a RNA polymerase II CTD heptapeptide repeat phosphatase activity
Aspect: molecular function
Evidence codes: IEA electronic annotation; ISO sequence orthology; ISS sequence or structural similarity

Genes annotated directly (2):
- Ppp1ca (protein phosphatase 1 catalytic subunit alpha): enables, ISS; IEA; ISO
- Ppp2ca (protein phosphatase 2 (formerly 2A), catalytic subunit, alpha isoform): enables, ISS; IEA; ISO
